Organism: Homo sapiens
Source: Harmonizome dataset GO Molecular Function Annotations 2023
Set type: molecular function
Association: gene-molecular function associations from curated gene annotations
Measurement: association by literature curation

Genes (13):
ACTN2 ANKRD1 ANKRD23 CALM1 CALM2 CALM3 CAMK2D CAPN3 MYBPC1 MYBPC3 OBSCN TCAP TRIM63

Set: titin binding
Interacting selectively and non-covalently with titin, any of a family of giant proteins found in striated and smooth muscle. In striated muscle, single titin molecules span half the sarcomere, with their N- and C-termini in the Z-disc and M-line, respectively. (Gene Ontology, GO_0031432)
Link: http://amigo.geneontology.org/amigo/term/GO:0031432
